# Silver-Russell syndrome due to a point mutation ORPHA:397590

Organism: Homo sapiens
Source: Enrichr library Orphanet Augmented 2021
Set type: genes associated with a disease
Resource: http://www.orphadata.org/

Genes (104):
- ACTC1 (actin alpha cardiac muscle 1)
- ADAMTS12 (ADAM metallopeptidase with thrombospondin type 1 motif 12)
- ADAMTS7 (ADAM metallopeptidase with thrombospondin type 1 motif 7)
- ADGRL2 (adhesion G protein-coupled receptor L2)
- AKAP12 (A-kinase anchoring protein 12)
- ANKRD1 (ankyrin repeat domain 1)
- ARSI (arylsulfatase family member I)
- ART5 (ADP-ribosyltransferase 5)
- AXL (AXL receptor tyrosine kinase)
- CALD1 (caldesmon 1)
- CCDC8 (coiled-coil domain containing 8 subunit of 3M complex)
- CCN2 (cellular communication network factor 2)
- CDH2 (cadherin 2)
- CDKN1C (cyclin dependent kinase inhibitor 1C)
- CLDN6 (claudin 6)
- CNN3 (calponin 3)
- COL11A1 (collagen type XI alpha 1 chain)
- COL2A1 (collagen type II alpha 1 chain)
- COL4A1 (collagen type IV alpha 1 chain)
- COL4A2 (collagen type IV alpha 2 chain)
- COL4A6 (collagen type IV alpha 6 chain)
- CSRP2 (cysteine and glycine rich protein 2)
- DCBLD2 (discoidin, CUB and LCCL domain containing 2)
- DKK3 (dickkopf Wnt signaling pathway inhibitor 3)
- DLK1 (delta like non-canonical Notch ligand 1)
- DPYSL3 (dihydropyrimidinase like 3)
- DZIP1 (DAZ interacting zinc finger protein 1)
- FAT4 (FAT atypical cadherin 4)
- FBLN1 (fibulin 1)
- FBN2 (fibrillin 2)
- FBXL7 (F-box and leucine rich repeat protein 7)
- FERMT2 (FERM domain containing kindlin 2)
- FGF2 (fibroblast growth factor 2)
- FIGN (fidgetin, microtubule severing factor)
- FKBP10 (FKBP prolyl isomerase 10)
- FLNC (filamin C)
- FRAS1 (Fraser extracellular matrix complex subunit 1)
- FST (follistatin)
- FSTL1 (follistatin like 1)
- GDF6 (growth differentiation factor 6)
- GJA1 (gap junction protein alpha 1)
- GJC1 (gap junction protein gamma 1)
- GLI2 (GLI family zinc finger 2)
- GNAI1 (G protein subunit alpha i1)
- GPR161 (G protein-coupled receptor 161)
- GPX8 (glutathione peroxidase 8 (putative))
- HAS2 (hyaluronan synthase 2)
- HMGA2 (high mobility group AT-hook 2)
- IGDCC4 (immunoglobulin superfamily DCC subclass member 4)
- IGF2 (insulin like growth factor 2)
- IGF2BP1 (insulin like growth factor 2 mRNA binding protein 1)
- IGF2BP2 (insulin like growth factor 2 mRNA binding protein 2)
- IGF2BP3 (insulin like growth factor 2 mRNA binding protein 3)
- KIRREL1 (kirre like nephrin family adhesion molecule 1)
- LAMA1 (laminin subunit alpha 1)
- LAMB1 (laminin subunit beta 1)
- LOX (lysyl oxidase)
- LRCH2 (leucine rich repeats and calponin homology domain containing 2)
- MAGEL2 (MAGE family member L2)
- MAP1B (microtubule associated protein 1B)
- MDFI (MyoD family inhibitor)
- MFAP2 (microfibril associated protein 2)
- MXRA7 (matrix remodeling associated 7)
- NECTIN3 (nectin cell adhesion molecule 3)
- NES (nestin)
- NID1 (nidogen 1)
- NID2 (nidogen 2)
- NUAK1 (NUAK family kinase 1)
- NXN (nucleoredoxin)
- P3H3 (prolyl 3-hydroxylase 3)
- PABPC4L (poly(A) binding protein cytoplasmic 4 like)
- PAPPA (pappalysin 1)
- PCDH18 (protocadherin 18)
- PLAG1 (PLAG1 zinc finger)
- PLS3 (plastin 3)
- PRKG1 (protein kinase cGMP-dependent 1)
- PRTG (protogenin)
- PTK7 (protein tyrosine kinase 7 (inactive))
- PTPN14 (protein tyrosine phosphatase non-receptor type 14)
- RAI14 (retinoic acid induced 14)
- ROR1 (ROR family WNT receptor 1)
- RPSAP52 (ribosomal protein SA pseudogene 52)
- SEMA3A (semaphorin 3A)
- SERPINE2 (serpin family E member 2)
- SERPINH1 (serpin family H member 1)
- SFRP1 (secreted frizzled related protein 1)
- SLIT2 (slit guidance ligand 2)
- SMARCA1 (SNF2 related chromatin remodeling ATPase 1)
- SYDE1 (synapse defective Rho GTPase activating protein 1)
- TCEAL7 (transcription elongation factor A like 7)
- TCEAL9 (transcription elongation factor A like 9)
- TCF7L1 (transcription factor 7 like 1)
- TDRP (testis development related protein)
- TENM3 (teneurin transmembrane protein 3)
- TMEFF1 (transmembrane protein with EGF like and two follistatin like domains 1)
- TMEM200B (transmembrane protein 200B)
- TMEM98 (transmembrane protein 98)
- TPM1 (tropomyosin 1)
- TRPC4 (transient receptor potential cation channel subfamily C member 4)
- TSPAN6 (tetraspanin 6)
- UACA (uveal autoantigen with coiled-coil domains and ankyrin repeats)
- WASF3 (WASP family member 3)
- WWC2 (WW and C2 domain containing 2)
- YAP1 (Yes1 associated transcriptional regulator)
